microRNA set: MYO19
Species: Homo sapiens
Database: miEAA, NPInter precursor

microRNAs (5):
hsa-mir-137 hsa-mir-6838 hsa-mir-29c hsa-mir-222 hsa-mir-107
